calcium ion homeostasis
Danio rerio, Gene Ontology annotations

Any process involved in the maintenance of an internal steady state of calcium ions within an organism or cell.

Identifier: GO:0055074
Synonyms: regulation of calcium ion concentration
Parent terms: is a monoatomic cation homeostasis; is a inorganic ion homeostasis
Child terms with annotated genes: intracellular calcium ion homeostasis (53)
Aspect: biological process
Evidence codes: IBA biological aspect of ancestor; IEA electronic annotation; IMP mutant phenotype; ISS sequence or structural similarity

Genes annotated directly (7):
- casr (calcium sensing receptor): acts upstream of or within, IMP PMID:24169558; IMP PMID:24381181
- calhm5.1 (calcium homeostasis modulator family member 5, tandem duplicate 1): involved in, ISS
- wfs1b (Wolfram syndrome 1b (wolframin)): involved in, IEA
- calca (calcitonin related polypeptide alpha): acts upstream of or within, IMP PMID:21542008
- vdra (vitamin D receptor a): acts upstream of or within, IMP PMID:23029160
- trpv6 (transient receptor potential cation channel, subfamily V, member 6): acts upstream of or within, IMP PMID:21670068
- wfs1a (Wolfram syndrome 1a (wolframin)): involved in, IEA; IBA

Genes annotated directly: involved in, IBA (4):
cib2, psen1, psen2, selenon

Further genes annotated to more specific terms (52):
asph, atp13a1, atp2a1l, atp2a3, atp2b3a, atp2c1, cav1, ccdc47, clcc1, dhrs7cb, edn2, fyna, gprc6a, herpud1, homer1b, kcnh1b, letm1, mcu, mcur1, micu1, micu2, pdzd8, rgn, ryr1a, ryr1b,
ryr2a, ryr2b, ryr3, selenok, si:ch211-202p1.5, si:dkey-28b4.8, slc24a1, slc24a2b, slc24a3, slc24a4a, slc24a4b, slc8a2b, slc8a3, smdt1a, smdt1b, stc2b, stim1a, sv2bb, tmco1, tmem178a, tmem64, trpc2a, trpc3, trpc4b, trpc5a,
trpc6b, wwox
